Gene list: PMC5987482-12864 2018 4810 MOESM3 ESM.xlsx-Intersection UP DOWN-Table S3 Gene Enrichment Analysis Of DEGs From The CCHCR1 Cell Lines Based On RNAseq
Species: Homo sapiens
Database: Enrichr library Rummagene signatures
Study: PMC5987482
Set type: gene sets mined from supplementary tables of open-access papers
Resource: https://rummagene.com/

Labelled up (604):
ABAT, ABCA7, ABHD1, ABHD17A, ABTB2, ACADS, ACD, ACE, ACER2, ACOT4, ACSS1, ADAMTS1, ADAP1, ADCK1, ADCY7, ADHFE1, ADPRH, ADRA1B, AGAP1, AGBL2, AIPL1, AIRE, AKNA, AMOT, AMT,
ANK1, ANKDD1A, ANKMY1, ANKRD23, ANKRD37, ANXA9, AP3B2, APBA1, AQP3, ARFRP1, ARG2, ARHGAP24, ARHGDIG, ASB16, ATP6V1B1, AZGP1, B3GALT4, B3GNT9, BARX1, BARX2, BCL3, BEAN1, BIN3, BMERB1, BMP3,
BMPER, BRICD5, BRIX1, BRME1, BRSK1, BSPRY, C1QTNF3, CA11, CABCOCO1, CABP5, CACNB1, CAPN5, CARD9, CC2D2B, CCDC170, CCDC180, CCDC73, CCDC87, CCNO, CCT5, CD44, CD70, CD99L2, CDC123, CDH1,
CDK18, CELSR2, CELSR3, CENPI, CERKL, CERS1, CFAP299, CFAP53, CFAP61, CFAP70, CHRNA10, CLCN5, CLDN7, CLIC5, CNTFR, CNTN1, COL25A1, COL2A1, CPNE9, CRB3, CRPPA, CRYAB, CRYM, CTSO, CXCL1,
CXCL2, CXCL3, CYB561D1, CYBB, CYP2S1, CYP2U1, CYP7B1, DAAM2, DAPL1, DCHS1, DDX41, DDX60, DECR2, DENND4C, DGKQ, DKK3, DLX1, DMRT2, DNAAF4, DNAAF6, DNAJB5, DNAJC25, DNAJC25-GNG10, DNASE1L2, DNER,
DOHH, DOLK, DPF1, DYNLL2, DYNLRB2, DYNLT2, DYNLT2B, DYRK3, E2F8, ECHDC3, ECT2L, EFCAB5, EFNB3, ENPP6, ENTREP1, EPB41L1, EPB41L4A, ETV4, F8A1, F8A2, F8A3, FAM110C, FAM120C, FAM124A, FAM149A,
FAM156A, FAM156B, FAM50B, FBLN7, FBXO15, FBXO41, FER1L5, FFAR2, FGD3, FGD4, FGF23, FGF5, FGL2, FHIP1A, FKBP15, FOXE1, FREM1, FRMPD2, FRMPD2B, FRS3, FSTL4, G6PC2, GAB3, GAL3ST4, GAS7,
GBX2, GCC1, GDF9, GEMIN2, GFI1, GFRAL, GGT1, GGT2P, GGT3P, GGTLC1, GGTLC2, GGTLC3, GHR, GLB1L, GMCL1, GMCL2, GPR137C, GPR85, GPRASP1, GRAMD1C, GRHL3, GRIK4, GSDMD, HACD2, HCAR1,
HCFC1R1, HCST, HECW2, HIF3A, HLA-DRA, HMCN1, HMGCLL1, HMX2, HSD11B2, HTR3A, HTRA1, ICOSLG, IGFBP4, IGSF10, IGSF11, IGSF8, IGSF9, IKZF5, IL12A, IL20RB, IL22RA1, IMPDH2, INHBE, INVS, IRF2,
IRF5, IRS4, ITGAL, ITGAX, ITPRID1, KCNA7, KCNE3, KCNJ14, KCNQ2, KIAA1958, KLB, KLF10, KLF17, KLHL24, KLHL28, KLRC4-KLRK1, KLRK1, KRTAP19-3, KRTCAP3, LIF, LILRA1, LILRA2, LILRA3, LILRA4, LILRA6,
LILRB1, LILRB2, LILRB5, LIMD2, LIPT2, LMO2, LMTK1, LPAR6, LRCH3, LRP1B, LRP5, LRRC20, LRRC37A, LRRC37A2, LRRC37A3, LRRC37B, LRRC45, LRRC75A, LRRFIP2, LTB4R, LY6K, LY96, MAMSTR, MAN1C1, MAOA,
MAOB, MAP1A, MAP1LC3A, MAPK15, MAPK4, MAPK8, MAPKAPK3, MAPRE3, MCAT, MED15, MED25, MEFV, MEI1, MESP1, MGAT5B, MINAR1, MINK1, MKX, MLH3, MMP15, MNMIP1, MOB3C, MPL, MRO, MSH5,
MTCL3, MVB12B, MVK, MX1, MX2, MYLK, MYLK4, MYOM3, MYPN, NAA35, NAAA, NAGPA, NANOS3, NAP1L2, NCCRP1, NECTIN4, NGDN, NGEF, NIPAL1, NKX2-3, NLRP3, NMNAT3, NOG, NOL3, NOS1,
NOS3, NR5A2, NR6A1, NRBP2, NT5E, NTRK2, NUPR1, NXPH2, OASL, OCEL1, ODF4, OXCT1, PACRGL, PAK3, PAK5, PALM, PALM2AKAP2, PAOX, PARP3, PCDH1, PCDH11X, PCDH11Y, PCDHA9, PCOLCE, PCSK4,
PCSK9, PDE1B, PDE6B, PDGFRA, PDK4, PDSS2, PELI3, PES1, PGAP3, PGF, PHF2, PHYHIPL, PIP5K1B, PJVK, PLCB2, PLCB3, PLCD1, PLEC, PLEKHG6, PLXNA4, PLXNC1, PLXND1, PMFBP1, PNMT, PNPT1,
POU2F2, POU5F1, POU5F1B, PPEF2, PPFIA4, PPID, PPM1M, PPP1R26, PRDM7, PRDM9, PRICKLE3, PRICKLE4, PRIMA1, PRKAG2, PRKCD, PRKN, PRPH, PRRT1, PRRT2, PRSS1, PRSS2, PRSS3, PRSS3P2, PRSS53, PRSS8,
PSMB8, PSTK, PTAFR, PTCH2, PTK2B, PTPRM, PUDP, PWWP3B, RAB19, RAB33A, RAB43, RAD9B, RAMP1, RANBP3L, RAPGEFL1, RASAL1, RASSF2, RAVER1, RBM3, RBM43, RBP4, RCN3, RDH12, RFX1, RFXANK,
RGS5, RHBDL3, RHOJ, RIBC1, RIGI, RIMBP3, RIMBP3B, RIMBP3C, RNASE1, RNF144A, RNF207, RPUSD4, RRAS, RSPO3, RYR1, S100A7, S100A7A, S100A7P3, SACK1B, SCARA3, SCN8A, SCUBE2, SDR16C5, SEC24B, SEPTIN4,
SERHL, SERHL2, SH3PXD2B, SHISA4, SIK1, SLC13A4, SLC14A1, SLC16A13, SLC25A34, SLC26A4, SLC2A10, SLC2A4, SLC30A10, SLC39A1, SLC45A3, SLC4A8, SLC5A5, SLC9B1, SNAI2, SNCG, SNED1, SNTB1, SNTG2, SNU13, SORBS1,
SORCS1, SOX18, SPACA5, SPACA5B, SPSB4, SPTSSB, SRM, ST6GALNAC2, ST8SIA6, STAT6, STK10, STON1, STON1-GTF2A1L, STX11, STXBP1, SVEP1, SYCE3, SYDE1, SYDE2, SYNDIG1, SYNJ2, SYT16, TAF1, TAF1L, TAS2R19,
TAS2R20, TAS2R30, TAS2R31, TAS2R33, TAS2R36, TAS2R43, TAS2R45, TAS2R46, TAS2R50, TBC1D16, TCEA2, TDRD7, TEDDM1, TESMIN, TFDP1, TFDP3, THBS4, THEM6, TIGD2, TIGD4, TLR3, TMC6, TMEM150A, TMEM176B, TMEM178A,
TMEM184A, TMEM191B, TMEM191C, TMEM200B, TMEM63A, TMEM63C, TMPPE, TNR, TPPP, TPRG1, TRIM72, TRPM3, TSPAN11, TSPAN2, TSPAN4, TTC21A, TTLL3, TVP23A, TXNRD3, UBALD1, UBTD1, UNC5CL, USP20, USP35, USP51,
UTP15, UTY, VAMP5, VDR, VEGFC, VIPR2, VN1R2, VN1R3, VPS9D1, VSNL1, WDR72, WDR73, WDR97, WT1, ZBTB17, ZBTB47, ZER1, ZFHX2, ZFP41, ZFP42, ZFPM1, ZFYVE27, ZKSCAN3, ZKSCAN4, ZMYND10,
ZNF117, ZNF169, ZNF287, ZNF335, ZNF354C, ZNF385C, ZNF408, ZNF420, ZNF423, ZNF486, ZNF490, ZNF506, ZNF583, ZNF595, ZNF667, ZNF679, ZNF688, ZNF708, ZNF716, ZNF718, ZNF722, ZNF726, ZNF728, ZNF732, ZNF735,
ZNF777, ZNF878, ZNF90, ZP3
